Disease: autosomal recessive spinocerebellar ataxia 7
Species: Homo sapiens
Database: Alliance of Genome Resources disease annotations
Description: An autosomal recessive cerebellar ataxia that is characterized by onset of progressive gait difficulties, eye movement abnormalities, and dysarthria in the first or second decade of life and that has material basis in compound heterozygous mutation in the TPP1 gene on chromosome 11p15.
Identifier: DOID:0080059
Synonyms: childhood-onset autosomal recessive slowly progressive spinocerebellar ataxia; SCAR7
Parent terms: is a autosomal recessive cerebellar ataxia
Evidence codes: IAGP association of genotype and phenotype

Associated genes (1):
- TPP1 (tripeptidyl peptidase 1): implicated, IAGP
